microRNA set: Slc24a3
Species: Mus musculus
Database: miEAA, miRTarBase mature

microRNAs (4):
- mmu-miR-301b-3p
- mmu-miR-149-5p
- mmu-miR-15a-5p
- mmu-miR-19b-3p
